Compound: loperamide
Species: Rattus norvegicus
Database: DrugCentral

Targets (5):
- Oprd1 (opioid receptor, delta 1): pKi 7.3; gpcr
- Pgrmc1 (progesterone receptor membrane component 1): pKi 6.072; membrane receptor
- Adra1b (adrenoceptor alpha 1B): pKi 6.272; gpcr
- Oprm1 (opioid receptor, mu 1): pKi 9.8; gpcr
- Adra1a (adrenoceptor alpha 1A): pIC50 5.21; gpcr
